Organism: Caenorhabditis elegans
Source: Alliance of Genome Resources disease annotations
Evidence codes: IEA electronic annotation

Associated genes (6):
- ant-1.1 (ADP/ATP translocase): implicated via orthology, IEA based on SLC25A4 (Hsa)
- ant-1.2 (ADP/ATP translocase): implicated via orthology, IEA based on SLC25A4 (Hsa)
- ant-1.3 (ADP/ATP translocase): implicated via orthology, IEA based on SLC25A4 (Hsa)
- ant-1.4 (ADP/ATP translocase): implicated via orthology, IEA based on SLC25A4 (Hsa)
- trp-2 (Transient receptor ion channel domain-containing protein): marker via orthology, IEA based on TRPC5 (Hsa)
- wah-1 (Pyr_redox_2 domain-containing protein): marker via orthology, IEA based on AIFM1 (Hsa)

Disease: dilated cardiomyopathy 1H
A dilated cardiomyopathy that has material basis in variation in the chromosome region 2q14-q22.
Identifier: DOID:0110429
Synonyms: CMD1H; dilated cardiomyopathy with conduction defect
Parent terms: is a monogenic disease; is a dilated cardiomyopathy
